autosomal recessive primary microcephaly
Caenorhabditis elegans, Alliance of Genome Resources disease annotations

A primary microcephaly characterized by microcephaly present at birth, where the brain is small but has normal architecture, and nonprogressive mental retardation that has material basis in an autosomal recessive mutation.

Identifier: DOID:0070296
Synonyms: MCPH; microcephalia vera; microcephaly vera; primary hereditary microcephaly; true microcephaly
Parent terms: is a autosomal recessive disease; is a primary microcephaly
Child terms with annotated genes: primary autosomal recessive microcephaly 21 (1); primary autosomal recessive microcephaly 22 (1); primary autosomal recessive microcephaly 28 (1); primary autosomal recessive microcephaly 29 (1); primary autosomal recessive microcephaly 30 (1); primary autosomal recessive microcephaly 31 (1); primary autosomal recessive microcephaly 5 (1); primary autosomal recessive microcephaly 19 (2); primary autosomal recessive microcephaly 12 (1); primary autosomal recessive microcephaly 17 (1); primary autosomal recessive microcephaly 16 (1); primary autosomal recessive microcephaly 2 with or without cortical malformations (1)
Evidence codes: IEA electronic annotation

Associated genes (3):
- aspm-1 (Calponin-homology (CH) domain-containing protein): implicated via orthology, IEA based on ASPM (Hsa)
- wdr-62 (Cep57 centrosome microtubule-binding domain-containing protein;Protein kinase domain-containing protein;WD Repeat protein;WD_REPEATS_REGION domain-containing protein): implicated via orthology, IEA based on WDR62 (Hsa)
- dyci-1 (WD_REPEATS_REGION domain-containing protein): implicated via orthology, IEA based on dync1i2a (Dre)

Further genes annotated to more specific terms (10):
- citk-2 (Phorbol-ester/DAG-type domain-containing protein)
- ZC434.4 (Ribosomal RNA-processing protein 7 homolog)
- lem-4 (Ankyrin repeat and LEM domain-containing protein 2 homolog)
- hcp-6 (Condensin-2 complex subunit hcp-6)
- bub-1 (Mitotic checkpoint serine/threonine-protein kinase bub-1)
- E03H4.8 (COPA/B second beta-propeller domain-containing protein)
- alx-1 (Apoptosis-linked gene 2-interacting protein X 1)
- cdk-4 (Cyclin-dependent kinase 4 homolog)
- copb-2 (putative coatomer subunit beta')
- dpy-28 (Condensin complex subunit 1)
